Organism: Caenorhabditis elegans
Source: WormEnrichr library Anatomic Associations WormBase 2018
Set type: genes associated with an anatomical structure

Genes (18):
- srab-12 (Serpentine Receptor, class AB (class A-like))
- pik-1 (Pelle-like serine/threonine-protein kinase pik-1)
- unc-7 (Innexin;Innexin unc-7)
- ilcr-2 (Interleukin cytokine receptor-related protein 2)
- goa-1 (Guanine nucleotide-binding protein G(o) subunit alpha)
- dop-5 (G-protein coupled receptors family 1 profile domain-containing protein)
- pdf-1 (Pigment dispersing factor homolog pdf-1)
- ilcr-1 (Interleukin cytokine receptor-related protein 1)
- nfki-1 (ANK repeat-containing protein nipk-1)
- sax-7 (Fibronectin type-III domain-containing protein;Neuroglian)
- flp-1 (SQPNFLRF-amide)
- flp-5 (GAKFIRF-amide)
- avr-15 (Ig-like domain-containing protein;Neurotransmitter-gated ion-channel transmembrane domain-containing protein)
- cam-1 (Tyrosine-protein kinase receptor cam-1)
- dkf-2 (Serine/threonine-protein kinase dkf-2)
- npr-1 (Neuropeptide receptor npr-1)
- ncs-1 (Neuronal calcium sensor 1)
- flp-21 (GLGPRPLRF-amide)

Gene set: RMGL(WBbt:0005017)
